Gene list: Regional Enteritis
Species: Homo sapiens
Database: Harmonizome dataset DisGeNET Gene-Disease Associations
Link: https://www.disgenet.org/browser/0/1/0/C0678202
Set type: disease
Association: gene-disease associations curated from genetic association studies
Measurement: genetic association by data aggregation from genome-wide association and other genetic association studies

Genes (46):
FN1 MTHFR IL6 IRGM IFNG TNF SLC11A1 GPBAR1 TYK2 VTN DENND1B CCNY TCF7 PPARA IL12B CRP PPARG LEP IGF1 IL2RA IL23R NCF4 BACH2 TLR4 NLRP3
SMAD3 ERAP2 TAGAP HLA-DRB1 NKX2-3 FUT2 TLR9 ADIPOQ PHOX2B ATG16L1 PTPN2 DNMT3A HSPA1L MST1 NOD2 CCL2 CIBAR2 PRKCQ IL10 NR1H4 FPR2
